Disease: autosomal dominant nonsyndromic deafness 12
Species: Xenopus laevis
Database: Alliance of Genome Resources disease annotations
Description: An autosomal dominant nonsyndromic deafness that is characterized by prelingual onset and mid-frequency hearing loss and has material basis in mutation in the TECTA gene on chromosome 11q23.
Identifier: DOID:0110544
Synonyms: autosomal dominant deafness 12; autosomal dominant deafness 8; autosomal dominant deafness 8/12; AUTOSOMAL DOMINANT NONSYNDROMIC HEARING LOSS 12; DFNA12; DFNA8
Parent terms: is a autosomal dominant nonsyndromic deafness
Evidence codes: IEA electronic annotation

Associated genes (2):
- tecta.L (tectorin alpha gene 1 L homeolog): implicated via orthology, IEA based on TECTA (Hsa)
- tecta.S (tectorin alpha gene 1 S homeolog): implicated via orthology, IEA based on TECTA (Hsa)
